Gene set: FGFR ligand binding and activation
Species: Homo sapiens
Database: Harmonizome dataset Reactome Pathways 2014
Set type: pathway

Genes (23):
- FGF9 (fibroblast growth factor 9)
- FGF16 (fibroblast growth factor 16)
- FGF2 (fibroblast growth factor 2)
- FGF19 (fibroblast growth factor 19)
- FGF10 (fibroblast growth factor 10)
- FGF23 (fibroblast growth factor 23)
- FGF3 (fibroblast growth factor 3)
- FGFR1 (fibroblast growth factor receptor 1)
- FGF20 (fibroblast growth factor 20)
- FGF22 (fibroblast growth factor 22)
- KLB (klotho beta)
- FGF18 (fibroblast growth factor 18)
- FGF1 (fibroblast growth factor 1)
- FGFR2 (fibroblast growth factor receptor 2)
- FGF8 (fibroblast growth factor 8)
- KL (klotho)
- FGF17 (fibroblast growth factor 17)
- FGF6 (fibroblast growth factor 6)
- FGFR3 (fibroblast growth factor receptor 3)
- FGF4 (fibroblast growth factor 4)
- FGF5 (fibroblast growth factor 5)
- FGFR4 (fibroblast growth factor receptor 4)
- FGF7 (fibroblast growth factor 7)
